Gene list: Echolalia
Species: Homo sapiens
Database: Enrichr library DisGeNET
Set type: genes associated with a disease
Resource: https://www.disgenet.org

Genes (23):
UBE2A, SQSTM1, GRN, TCF4, KRAS, FLCN, CKAP2L, ACTG1, VCP, MAPT, TREM2, SLITRK1, C9orf72, ACTB, TMEM106B, PLEC, RAI1, EHMT1, CHMP2B, ADAMTS2, PSEN1, SMARCA2, FGFR1
